# parathyroid carcinoma

Organism: Homo sapiens
Source: Harmonizome dataset DISEASES Text-mining Gene-Disease Association Evidence Scores
Set type: disease
Association: gene-disease associations from automated text-mining of biomedical literature
Measurement: association by text-mining

An endocrine gland cancer located_in the parathyroid glands located in the neck. (Human Disease Ontology, DOID_1540)

Genes (58):
- CDC73 (cell division cycle 73)
- PTH (parathyroid hormone)
- MEN1 (menin 1)
- CASR (calcium sensing receptor)
- RTP2 (receptor transporter protein 2)
- B3GALT2 (beta-1,3-galactosyltransferase 2)
- CALCA (calcitonin related polypeptide alpha)
- RET (ret proto-oncogene)
- THRAP3 (thyroid hormone receptor associated protein 3)
- SKIC8 (SKI8 subunit of superkiller complex)
- KCNA3 (potassium voltage-gated channel subfamily A member 3)
- CCND1 (cyclin D1)
- RNF20 (ring finger protein 20)
- RNF40 (ring finger protein 40)
- CHGA (chromogranin A)
- GLRX2 (glutaredoxin 2)
- UCHL5 (ubiquitin C-terminal hydrolase L5)
- KCNJ16 (potassium inwardly rectifying channel subfamily J member 16)
- ALPG (alkaline phosphatase, germ cell)
- ALPP (alkaline phosphatase, placental)
- ALPL (alkaline phosphatase, biomineralization associated)
- LGALS3 (galectin 3)
- GNPDA1 (glucosamine-6-phosphate deaminase 1)
- UCHL1 (ubiquitin C-terminal hydrolase L1)
- TG (thyroglobulin)
- BIRC6 (baculoviral IAP repeat containing 6)
- MIR26B (microRNA 26b)
- SMS (spermine synthase)
- CCN5 (cellular communication network factor 5)
- PTHLH (parathyroid hormone like hormone)
- POT1 (protection of telomeres 1)
- PCYT1A (phosphate cytidylyltransferase 1A, choline)
- SUV39H1 (SUV39H1 histone lysine methyltransferase)
- CCN4 (cellular communication network factor 4)
- ITGAX (integrin subunit alpha X)
- H2BC26 (H2B clustered histone 26)
- H2BC18 (H2B clustered histone 18)
- H2BC1 (H2B clustered histone 1)
- H2BC9 (H2B clustered histone 9)
- H2BC5 (H2B clustered histone 5)
- FAXDC2 (fatty acid hydroxylase domain containing 2)
- SYP (synaptophysin)
- CDKN1B (cyclin dependent kinase inhibitor 1B)
- KMT2B (lysine methyltransferase 2B)
- VAPA (VAMP associated protein A)
- H2BC4 (H2B clustered histone 4)
- H2BC7 (H2B clustered histone 7)
- SNAP23 (synaptosome associated protein 23)
- TP53 (tumor protein p53)
- SMUG1 (single-strand-selective monofunctional uracil-DNA glycosylase 1)
- CA12 (carbonic anhydrase 12)
- CDKN2C (cyclin dependent kinase inhibitor 2C)
- MKI67 (marker of proliferation Ki-67)
- FRRS1L (ferric chelate reductase 1 like)
- MIR222 (microRNA 222)
- RO60 (Ro60, Y RNA binding protein)
- NUCLEOLIN (nucleolin multifunctional protein)
- PPY (pancreatic polypeptide)
